Cic (capicua transcriptional repressor)
Mus musculus, DoRothEA, low-confidence levels D and E

Confidence scale: A (highest, curated) to E (lowest, predicted from motifs or co-expression)

Confidence E, positive mode of regulation (452):
Acap3, Ace2, Adamts7, Adar, Adgrl1, Ahdc1, Akap8, Akt1, Alpk1, Ampd2, Anapc2, Ankrd11, Ankrd52, Ap2a1, Ap3d1, Ap5z1, Arhgap39, Arhgef17, Arhgef2, Arid3a, Arid5a, Arl6ip1, Arl8a, Arvcf, Asxl1,
Atg2a, Atn1, Atp11a, Atp11c, Atp6v1d, Atxn2l, Axin1, Azin1, Bag6, Bahcc1, Bap1, Baz2a, BC017158, Bcar1, Bcl3, Bcl9l, Bet1l, Bicra, Brat1, Brd1, Brd2, Brd4, Bsn, Cabin1, Cacnb1,
Cactin, Camta2, Card19, Carm1, Caskin2, Cbx6, Cc2d1a, Ccdc57, Ccdc85c, Ccdc9, Cd2bp2, Cdc25b, Cdk2, Cdk9, Cdkn2d, Cep131, Cep170b, Cep250, Cfap410, Chd4, Cherp, Clasrp, Clcn6, Clcn7, Clstn3,
Cmtr1, Cntnap1, Cntrob, Cog1, Col18a1, Coq8b, Crebbp, Crtc1, Crtc2, Crtc3, Csnk1d, Csnk1g2, Ctc1, Ctu2, Cuedc1, Cybc1, Dab2ip, Dapk3, Dbnl, Dcaf15, Dchs1, Dennd1a, Dennd2b, Dennd4b, Dgkq,
Dhx38, Dicer1, Dlgap4, Dmwd, Dnm2, Dnmt1, Dot1l, Dph1, Dvl2, Dvl3, Dzip1l, Edc4, Eeig1, Ehbp1l1, Ehmt1, Ell, Emilin1, Eml3, Eno2, Ep400, Erf, Etfa, Exoc3, Fam20c, Fam219a,
Fbrs, Fbrsl1, Fbxo2, Fhl3, Flot1, Flot2, Foxo6, Foxp4, Fpgs, Fzr1, Gak, Gatad2a, Gbf1, Gigyf1, Git1, Glis2, Gmeb2, Gna11, Gnai2, Gnb2, Gnl1, Gpsm1, Gramd1a, Gramd4, Grik5,
Grina, Grm2, Gtpbp1, H6pd, Hcfc1, Hdac7, Helz2, Hmg20b, Hps4, Htt, Idh3g, Iffo2, Il18bp, Ilf3, Inf2, Inppl1, Ints1, Irf2bpl, Itga3, Itgb4, Kctd2, Kdg4, Kdm2a, Kdm4b, Kdm6b,
Khnyn, Khsrp, Kif26a, Kmt2a, Kmt2b, Kmt2d, Krabd3, Lama5, Ldb1, Lemd2, Lmf2, Lrch4, Lrrc41, Ltap1, Ltbp3, Ltbr, Lzts2, Mad2l2, Mafk, Maml1, Man1b1, Man2a2, Map1s, Map2k7, Map3k11,
Map3k14, Mapk7, Mapkbp1, Marchf9, Mark4, Mbd6, Mboat7, Mcm3ap, Mdc1, Mecp2, Med12, Med15, Med16, Med22, Med24, Med29, Mgrn1, Micall2, Mink1, Mllt1, Mllt6, Mlxip, Mnt, Mroh1, Mrps33,
Mrtfa, Msh5, Msl1, Mta1, Mthfr, Mtss2, Mvp, Myh9, Myo18a, Myo9b, Ncor2, Ndst1, Nek6, Neurl1a, Neurl4, Nfic, Nlgn2, Notch1, Notch3, Nr1h2, Nrsn2, Nrxn2, Nsmf, Nup188, Nup205,
Ogfr, Osbpl5, Pacs1, Pcdh11x, Pcif1, Pcnx3, Pelp1, Pfas, Pfkl, Pgs1, Phf1, Phf12, Phf2, Phf21a, Phkg1, Pi4ka, Pisd, Pitpnm2, Pkd1, Pld2, Plec, Plekhm2, Plppr2, Plxna3, Plxnb2,
Pml, Pnkp, Pnpla6, Pofut2, Pold1, Pom121, Porcn, Pou2f1, Pou6f1, Ppm1f, Ppp1r18, Ppp1r9b, Ppp6r1, Ppp6r2, Prkd2, Proser3, Prpf40b, Prpf8, Prr12, Prrc2a, Prrc2b, Prss27, Ptp4a3, Ptpn23, Ptpru,
Pxn, Rab11fip3, Rab34, Rab43, Rabl6, Raf1, Rai1, Raly, Ranbp3, Rapgef1, Rara, Raver1, Rbm19, Rela, Relb, Rexo1, Rgma, Rhbdf1, Rhobtb2, Rida, Ripor1, Rnf123, Rnf213, Rnf216, Rnf31,
Rnf40, Rnps1, Rom1, Rtel1, Rxrb, Safb, Samd4b, Sart3, Sbf1, Sbno2, Scaf1, Scamp4, Scmh1, Scyl1, Sec16a, Sema4c, Septin9, Setd1b, Sf3a2, Sf3b2, Sfi1, Sfswap, Sgsh, Sgsm2, Sh3bp2,
Sh3gl1, Shc1, Shf, Shfl, Shisa5, Sin3b, Siva1, Ski, Slc12a4, Slc12a7, Slc26a1, Slc26a11, Slc39a1, Slc4a2, Slc8b1, Smpd4, Snapc4, Snrnp200, Snx33, Spen, Spg7, Sphk1, Spns1, Srcap, Ssbp4,
Ssh3, Stard3, Stat2, Stat3, Stat5a, Sting1, Stk11, Stk35, Stmn3, Strada, Strn4, Stx16, Sugp2, Supt5, Supt6, Szt2, Tab1, Taok2, Tapbp, Tbc1d9b, Tcf25, Tcf3, Tcf7l1, Tcirg1, Tcof1,
Tead2, Tead3, Tent4a, Tep1, Tmem184b, Tmem259, Tmem8b, Tnpo2, Tnrc18, Top3a, Triobp, Trip6, Trpc4ap, Tsc2, Tspan9, Ttyh3, Tubgcp2, Txlna, Tyk2, Uba1, Ubap2l, Ube2i, Unk, Usp11, Usp20,
Usp22, Uvssa, Vav2, Vps51, Wdr90, Whr1, Wiz, Xab2, Yju2b, Zc3h4, Zc3h7b, Zcchc14, Zdhhc1, Zfp142, Zfp219, Zfp335, Zfp384, Zfp512b, Zfp516, Zfp628, Zfp687, Zfp865, Zfta, Zmiz2, Zmynd15,
Znfx1, Zswim8
